DNA (6-4) photolyase activity
Rattus norvegicus, Gene Ontology annotations

Catalysis of the reaction: pyrimidine-pyrimidone (6-4) photoproduct (in DNA) = 2 pyrimidine residues (in DNA). Catalyzes the reactivation of ultraviolet-irradiated DNA.

Identifier: GO:0003914
Parent terms: is a DNA photolyase activity
Aspect: molecular function
Evidence codes: ISO sequence orthology

Shown not to apply (2):
- Cry1 (cryptochrome circadian regulator 1): enables, ISO
- Cry2 (cryptochrome circadian regulator 2): enables, ISO
